GO term: RNA stabilization
Species: Xenopus laevis
Database: Gene Ontology annotations
Description: Prevention of degradation of RNA molecules.
Identifier: GO:0043489
Parent terms: is a regulation of RNA stability; is a negative regulation of RNA catabolic process
Child terms with annotated genes: tRNA stabilization (1); mRNA stabilization (19)
Aspect: biological process
Evidence codes: IEA electronic annotation

Genes annotated directly (1):
- naf1.L (nuclear assembly factor 1 ribonucleoprotein L homeolog): acts upstream of or within, IEA

Further genes annotated to more specific terms (20):
cirbp.L, pabpc1.L, pabpc1l.L, pabpc1l.S, elavl1.S, nsun2.S, ybx1.L, rbm24.S, rbm24.L, larp1.S, elavl1.L, pabpc4.L, larp1b.L, gdnf.L, larp1b.S, vip.L, larp1.L, cirbp.S, pabpc1.S, zc3h14.S
